# PMC7265345-41598 2020 65638 MOESM5 ESM.xlsx-5 Comparisons-FOXM1 FOXM1

Organism: Homo sapiens
Source: Enrichr library Rummagene transcription factors
Set type: gene sets mined from supplementary tables of open-access papers
Resource: https://rummagene.com/

Genes (346):
ZNF551, CDC25C, YWHAH, PCNA, KIF11, DHODH, LIN9, KIF18B, IFRD2, H2AZ1, HNRNPAB, WDR5, ODC1, DONSON, SCLT1, TCF19, MND1, BRIX1, PPP1R14B, VRK1, GAS2L3, SPAG5, DEPDC1B, NRM, UBE2T,
CENPM, FANCA, ARHGAP11A, MYBL2, HMGN2, RFC4, CHRNA5, TUBA1C, KIF15, BRCA2, EXO1, GEMIN4, CEP135, UNG, PIMREG, DKC1, NRGN, CHAF1B, ANP32B, RANBP1, SKA1, C1QTNF2, POLE2, EZH2, NUP35,
HMGB2, TFAP4, SPC24, HROB, SPC25, NCAPH, TAF5, CKAP2L, LYAR, RBMX, CBX2, POC1A, PRR11, CDT1, MCM7, CENPA, CENPW, IQGAP3, RAD18, BRIP1, GABPB1, AURKB, TPX2, POLR1E, SERPINB7,
PRIM1, POLA1, PIF1, NEIL3, CCDC34, PCLAF, SPIN4, TTK, CDK2, RAD51AP1, ARL6IP6, H2BC13, FEN1, CCT5, EXOSC2, RGS4, RPIA, SLC43A3, GINS2, HAUS7, CHEK1, RRM2, CDC20, UCK2, BEND3,
CDCA7, XRCC3, GINS3, TTF2, MAD2L1, KIFC1, ARHGAP33, RAD54L, DDX11L8, NRIP2, MCM6, ETS2, BUB3, PBK, WDR4, DNA2, CCNB1, SKA3, SCML2, RRS1, MCM8, POLA2, BYSL, CDC6, TMEM97,
KIF4A, MELK, WDR76, RFC5, QSOX2, STIL, KCTD15, RADIL, TNFRSF12A, CTNNAL1, BRCA1, DHFR, NXT1, CDKN2D, NSD2, OIP5, CCNA2, PHF19, TRIP13, CENPL, TMEM201, HASPIN, RMI1, KIF2C, CCDC138,
ATAD2, MCM2, CENPN, TOP2A, PA2G4, USP1, ADRB2, SAC3D1, CENPK, PASK, RYR2, LMNB1, STAMBPL1, HJURP, RFC3, SHCBP1, CKS1B, KIF14, ERCC6L, CDCA5, ASF1B, CCNE2, PLK1, ATAD5, RUMY1,
SRM, BIRC5, PRC1, BLM, SUV39H1, POLD3, ECT2, FBL, MEX3D, PLP2, CEP55, TIPIN, RAD51, BARD1, NCAPG, KIF4B, TOE1, HIRIP3, ESCO2, CDCA3, DUS3L, STXBP6, CDK1, NCEH1, NDC80,
CKAP2, MYB, LMNB2, COQ2, CCNF, HELLS, PFAS, WDR62, DTL, RCC1, DHFR2, SEPHS1, DYNC2I2, MCM3, HNRNPL, PAQR4, CENPH, DSCC1, CENPE, FAM111A, FANCC, CENPP, SACK1D, CCDC14, SDC4,
ARHGAP19, KIF24, MYO19, DIO2, TK1, CEP78, UBIAD1, DDX12P, E2F8, RRM1, CIP2A, GTSE1, SSRP1, ZWINT, RBL1, EXOSC9, MXD3, PSMC3IP, POLQ, TMPO, CDC45, NUP85, CARHSP1, E2F1, STAG1,
NOP56, NUSAP1, NCAPH2, ESPL1, DDX11, LIG1, MNS1, BUB1, IPO4, RFC2, H2BC5, NCAPG2, CDC7, NUP155, DPF1, CDC25A, DSN1, E2F2, RUMY3, HAUS1, WRAP53, DTYMK, POGLUT3, CPAP, NR2C2AP,
GJC1, CLSPN, BOP1, CEP152, TP73, TRAIP, NOX4, GMNN, IQCC, ITGB3BP, FBXO5, PKMYT1, NEK2, HAUS8, DNAJC9, NLE1, KIF22, BUB1B, NUF2, H2AZ2, MCM5, UHRF1, KIF23, RUMY2, CDCA4,
MCM4, RTKN2, DEK, RNASEH2A, RBBP8, RRP9, INCENP, SAMD1, TEDC1, ACTL6A, CDCA8, CHRAC1, MKI67, TLCD3A, DCLRE1B, TEDC2, SMC2, CENPO, TYMS, NAV3, RACGAP1, HPRT1, UBE2C, CRIM1, FAM110A,
MYBL1, PAICS, PLK4, FANCG, ZIK1, H2AX, RUMY4, MCM10, FANCB, CTCF, GINS1, NCAPD3, CYP27B1, USP13, LRRC45, DLGAP5, CENPI, MYPN, ZNF367, FANCI, NRF1

Study: PMC7265345
